GO term: peripheral nervous system neuron axonogenesis
Species: Drosophila melanogaster
Database: Gene Ontology annotations
Description: Generation of a long process from a neuron whose cell body resides in the peripheral nervous system. The axon carries action potential from the cell body towards target cells.
Identifier: GO:0048936
Parent terms: is a axonogenesis; part of peripheral nervous system neuron development
Aspect: biological process
Evidence codes: IGI genetic interaction; IMP mutant phenotype

Genes annotated directly (2):
- Trim9 (Tripartite motif containing 9): involved in, IGI with fra PMID:22084112; IMP PMID:22084112; IMP PMID:24746793
- fra (frazzled): involved in, IGI with Trim9 PMID:22084112; IMP PMID:22084112
